Organism: Homo sapiens
Source: miEAA, miRTarBase mature

microRNAs (1):
hsa-miR-142-3p

microRNA set: MROH7
